# congenital diarrhea 7 with exudative enteropathy

Organism: Homo sapiens
Source: Rat Genome Database disease ontology annotations
Evidence codes: IAGP association of genotype and phenotype

A congenital diarrhea characterized by early-onset nonbloody watery diarrhea and unresponsiveness to soy-based or elemental formulas that has material basis in homozygous or compound heterozygous mutation in the DGAT1 gene on chromosome 8q24.

Genes annotated directly (1):
- DGAT1 (diacylglycerol O-acyltransferase 1): IAGP from ClinVar; IAGP from OMIM; IAGP from ClinVar PMID:16199547; 4 more

Identifier: DOID:0060778
Synonyms: congenital chronic diarrhea with exudative enteropathy; congenital chronic diarrhea with protein-losing enteropathy; congenital chronic diarrhoea with exudative enteropathy; congenital chronic diarrhoea with protein-losing enteropathy; congenital diarrhoea 7 with exudative enteropathy; DIAR7
Parent terms: is a autosomal recessive disease; is a congenital diarrhea; is a Infantile Diarrhea
